GeneRIF Biological Term Annotations
Organism: Homo sapiens
Source: Harmonizome
Statements describing functions of genes distilled from biomedical publications

## prongf
Genes: ADAM17, BDNF, NGF, NGFR, NTRK1, SORT1

## accelerator
Genes: BIK, MAPK1, MAPK3, PEBP4, SRC

## secis
Genes: EEFSEC, SECISBP2, SECISBP2L, SELENOF

## t177
Genes: CDK6, FBP2

## tylosis
Genes: ADAM17, RHBDF2

## p0048
Genes: INS, KLK14, POLG, RETN

## sec24cd
Genes: ADRA2B, SEC24C, SEC24D

## m1rs
Genes: CHRM1, DGKE

## copenhagen
Genes: ADIPOQ, LEP

## sec7
Genes: ARF1, ARF6, CYTH2, GBF1

## neuroaxonal
Genes: APP, CSF1R, GAPDH, NEFH, PLA2G6

## mir4093p
Genes: MET, MIR409

## triosephosphate
Genes: APP, HTT, TALDO1, TPI1

## johnson
Genes: ABCC2, HLA-B, TLR9

## symphalangism
Genes: GDF5, NOG, ROR2

## dysgerminoma
A germ cell cancer that derives_from cells that give rise to egg cells. (Human Disease Ontology, DOID_4441)
Genes: KIT, PTEN

## muc15
mucin 15, cell surface associated.  (NCBI Entrez Gene Database, 143662)
Genes: ANO3, MUC15

## fibroblastoma
Genes: COL1A1, PDGFB

## setd6
SET domain containing 6.  (NCBI Entrez Gene Database, 79918)
Genes: H2AZ1, SETD6

## gti
Genes: GIT1, GIT2, TRB

## p2y11
Genes: CX3CL1, IFNG, IL6, P2RY1, P2RY11

## mere15
Genes: MMP2, MMP9

## p633h
Genes: PPARA, PPARG

## tranexamic
Genes: F7, PLAT

## rete
Genes: FGF7, FGFR2

## saccade
Genes: CACNA1A, PINK1

## nudc
nudC nuclear distribution protein. This gene encodes a nuclear distribution protein that plays an essential role in mitosis and cytokinesis. The encoded protein is involved in spindle formation during mitosis and in microtubule organization during cytokinesis. Pseudogenes of this gene are found on chromosome 2. [provided by RefSeq, Feb 2012] (NCBI Entrez Gene Database, 10726)
Genes: NUDC, NUDCD2, PAFAH1B1, PLK1

## clodronate
Genes: CCND1, VDR

## drf1
Genes: CDC7, DBF4B

## dicoumarol
A hydroxycoumarin that is methane in which two hydrogens have each been substituted by a 4-hydroxycoumarin-3-yl group. (Chemical Entities of Biological Interest Ontology, CHEBI_4513)
Genes: CDKN1A, NQO1, TNF

